Regulator: Polr2d (polymerase (RNA) II (DNA directed) polypeptide D)
Species: Mus musculus
Database: RegNetwork

Targets (143):
- Taf1 (TATA-box binding protein associated factor 1)
- Dhx9 (DExH-box helicase 9)
- Cpsf7 (cleavage and polyadenylation specific factor 7)
- Npr1 (natriuretic peptide receptor 1)
- C80913
- Adcy10 (adenylate cyclase 10)
- Ctdp1 (CTD phosphatase subunit 1)
- Clp1 (CLP1, cleavage and polyadenylation factor I subunit)
- Ak3 (adenylate kinase 3)
- Eloa (elongin A)
- Entpd8 (ectonucleoside triphosphate diphosphohydrolase 8)
- Polr2b (polymerase (RNA) II (DNA directed) polypeptide B)
- Sf3b5 (splicing factor 3b, subunit 5)
- U2af1 (U2 small nuclear ribonucleoprotein auxiliary factor (U2AF) 1)
- Nme4 (NME/NM23 nucleoside diphosphate kinase 4)
- Gucy2d (guanylate cyclase 2d)
- Ccar1 (cell division cycle and apoptosis regulator 1)
- Gucy2c (guanylate cyclase 2c)
- Nudt2 (nudix hydrolase 2)
- Npr2 (natriuretic peptide receptor 2)
- Sugp1 (SURP and G patch domain containing 1)
- Adcy1 (adenylate cyclase 1)
- Prpf4 (pre-mRNA processing factor 4)
- Mocs1 (molybdenum cofactor synthesis 1)
- Eloc (elongin C)
- Snrnp40 (small nuclear ribonucleoprotein 40 (U5))
- Ncbp1 (nuclear cap binding protein subunit 1)
- Gtf2f2 (general transcription factor IIF, polypeptide 2)
- Cstf3 (cleavage stimulation factor, 3' pre-RNA, subunit 3)
- Cdk7 (cyclin dependent kinase 7)
- Lsm2 (LSM2 homolog, U6 small nuclear RNA and mRNA degradation associated)
- Ccnh (cyclin H)
- Nme3 (NME/NM23 nucleoside diphosphate kinase 3)
- Prpf8 (pre-mRNA processing factor 8)
- Pcbp1 (poly(rC) binding protein 1)
- Polr2k (polymerase (RNA) II (DNA directed) polypeptide K)
- Hnrnpa2b1 (heterogeneous nuclear ribonucleoprotein A2/B1)
- Adcy9 (adenylate cyclase 9)
- Ell (elongation factor RNA polymerase II)
- Emg1 (EMG1 N1-specific pseudouridine methyltransferase)
- Entpd2 (ectonucleoside triphosphate diphosphohydrolase 2)
- Polr2e (polymerase (RNA) II (DNA directed) polypeptide E)
- Ctps2 (cytidine 5'-triphosphate synthase 2)
- Ccnt1 (cyclin T1)
- Gtf2e1 (general transcription factor II E, polypeptide 1 (alpha subunit))
- Rngtt (RNA guanylyltransferase and 5'-phosphatase)
- Dgcr8 (DGCR8, microprocessor complex subunit)
- Gtf2f1 (general transcription factor IIF, polypeptide 1)
- Gucy2f (guanylate cyclase 2f)
- Srsf11 (serine and arginine-rich splicing factor 11)
- Tbp (TATA box binding protein)
- Taf9 (TATA-box binding protein associated factor 9)
- Cpsf2 (cleavage and polyadenylation specific factor 2)
- Entpd1 (ectonucleoside triphosphate diphosphohydrolase 1)
- U2af2 (U2 small nuclear ribonucleoprotein auxiliary factor (U2AF) 2)
- Polr2f (polymerase (RNA) II (DNA directed) polypeptide F)
- Mnat1 (menage a trois 1)
- Hnrnpa0 (heterogeneous nuclear ribonucleoprotein A0)
- Drosha (drosha, ribonuclease type III)
- Gucy1a1 (guanylate cyclase 1, soluble, alpha 1)
- Supt5 (suppressor of Ty 5, DSIF elongation factor subunit)
- Gucy2e (guanylate cyclase 2e)
- Gch1 (GTP cyclohydrolase 1)
- Adcy6 (adenylate cyclase 6)
- Rnmt (RNA (guanine-7-) methyltransferase)
- Snrpa1 (small nuclear ribonucleoprotein polypeptide A')
- Snrnp70 (small nuclear ribonucleoprotein 70 (U1))
- Ercc5 (excision repair cross-complementing rodent repair deficiency, complementation group 5)
- Pcbp2 (poly(rC) binding protein 2)
- Sf3b6 (splicing factor 3B, subunit 6)
- Nme7 (NME/NM23 family member 7)
- Gucy1b2 (guanylate cyclase 1, soluble, beta 2)
- Sf3a1 (splicing factor 3a, subunit 1)
- Polr2g (polymerase (RNA) II (DNA directed) polypeptide G)
- Taf4 (TATA-box binding protein associated factor 4)
- Sf3a3 (splicing factor 3a, subunit 3)
- Cstf2 (cleavage stimulation factor, 3' pre-RNA subunit 2)
- Sf3b4 (splicing factor 3b, subunit 4)
- Hnrnpu (heterogeneous nuclear ribonucleoprotein U)
- Sf3b2 (splicing factor 3b, subunit 2)
- Dhx38 (DEAH-box helicase 38)
- Xab2 (XPA binding protein 2)
- Rbm5 (RNA binding motif protein 5)
- Nme1 (NME/NM23 nucleoside diphosphate kinase 1)
- Snrpg (small nuclear ribonucleoprotein polypeptide G)
- Gtf2a1 (general transcription factor II A, 1)
- Pklr (pyruvate kinase liver and red blood cell)
- Adcy8 (adenylate cyclase 8)
- Snrpd3 (small nuclear ribonucleoprotein D3)
- Ntpcr (nucleoside-triphosphatase, cancer-related)
- Pkm (pyruvate kinase, muscle)
- Eef1e1 (eukaryotic translation elongation factor 1 epsilon 1)
- Srsf6 (serine and arginine-rich splicing factor 6)
- Polr2i (polymerase (RNA) II (DNA directed) polypeptide I)
- Snrpf (small nuclear ribonucleoprotein polypeptide F)
- Ncbp2 (nuclear cap binding protein subunit 2)
- Tcea1 (transcription elongation factor A (SII) 1)
- Supt4a (SPT4A, DSIF elongation factor subunit)
- Hnrnpf (heterogeneous nuclear ribonucleoprotein F)
- Nfe2 (nuclear factor, erythroid derived 2)
- Upf3b (UPF3 regulator of nonsense transcripts homolog B (yeast))
- Adcy4 (adenylate cyclase 4)
- Cpsf1 (cleavage and polyadenylation specific factor 1)
- Gtf2h4 (general transcription factor II H, polypeptide 4)
- Gtf2h3 (general transcription factor IIH, polypeptide 3)
- Srsf9 (serine and arginine-rich splicing factor 9)
- Eftud2 (elongation factor Tu GTP binding domain containing 2)
- Adcy5 (adenylate cyclase 5)
- Srsf1 (serine and arginine-rich splicing factor 1)
- Entpd3 (ectonucleoside triphosphate diphosphohydrolase 3)
- Ercc2 (excision repair cross-complementing rodent repair deficiency, complementation group 2)
- Cdc40 (cell division cycle 40)
- Polr2h (polymerase (RNA) II (DNA directed) polypeptide H)
- Itpa (inosine triphosphatase (nucleoside triphosphate pyrophosphatase))
- Smc1a (structural maintenance of chromosomes 1A)
- Gtf2b (general transcription factor IIB)
- Ctps1 (cytidine 5'-triphosphate synthase 1)
- Ercc3 (excision repair cross-complementing rodent repair deficiency, complementation group 3)
- Adcy3 (adenylate cyclase 3)
- Polr2l (polymerase (RNA) II (DNA directed) polypeptide L)
- Nme6 (NME/NM23 nucleoside diphosphate kinase 6)
- Elob (elongin B)
- Gucy1a2 (guanylate cyclase 1, soluble, alpha 2)
- Prpf6 (pre-mRNA splicing factor 6)
- Ercc8 (excision repaiross-complementing rodent repair deficiency, complementation group 8)
- Taf6 (TATA-box binding protein associated factor 6)
- Nelfb (negative elongation factor complex member B)
- Snrnp200 (small nuclear ribonucleoprotein 200 (U5))
- Hnrnpul1 (heterogeneous nuclear ribonucleoprotein U-like 1)
- Nme5 (NME/NM23 family member 5)
- Ercc6 (excision repair cross-complementing rodent repair deficiency, complementation group 6)
- Polr2j (polymerase (RNA) II (DNA directed) polypeptide J)
- Cpsf3 (cleavage and polyadenylation specificity factor 3)
- Snrpd1 (small nuclear ribonucleoprotein D1)
- Mettl3 (methyltransferase 3, N6-adenosine-methyltransferase complex catalytic subunit)
- Adcy2 (adenylate cyclase 2)
- Gucy1b1 (guanylate cyclase 1, soluble, beta 1)
- Pnpt1 (polyribonucleotide nucleotidyltransferase 1)
- Sf3b1 (splicing factor 3b, subunit 1)
- Nelfe (negative elongation factor complex member E, Rdbp)
- Sf3b3 (splicing factor 3b, subunit 3)
- Nme2 (NME/NM23 nucleoside diphosphate kinase 2)
- Adcy7 (adenylate cyclase 7)
